Transcription factor: LHX1 (LIM homeobox 1)
Species: Homo sapiens
Database: ChEA3 tissue library, circulatory
Content: genes co-expressed with the factor in samples of this tissue

Co-expressed genes (300):
PHF21B, MCIDAS, LRRN4, NEUROG2, PRSS22, USP43, LSR, TP73, ARHGEF16, TERT, KIRREL2, BRSK2, ZIC2, MAPK8IP2, MANEAL, DDX27, SPINT2, RAB19, UGT2B7, ADGRB1, MNX1, H2AB2, KIF2C, HOXC13, CSPG5,
GRB7, KRT8, HMSD, SACK1B, PDZK1IP1, PAX2, LARGE2, GALNT14, BAIAP2L1, CAPSL, UCN2, C1QL4, CLDN1, KCTD14, OTX1, SLCO4A1, FBXL16, ASPNAT, RHEBL1, KIAA0319, CD70, CAMSAP3, RECQL4, ENO1, S100A2,
CDC42BPG, B4GALNT1, ZBED10P, PDZD4, RIPPLY2, NBEAP3, MYBL2, APOBEC3B, SFN, LBX1, NETO1, TRAIP, VSTM1, MT1JP, FBXO2, CA10, RBM11, NELFCD, CCNO, HENMT1, H2AB3, C1QL1, MAD2L2, RIPK4, IFNLR1,
PKMYT1, UBE2S, AP1M2, IL22RA1, NOTUM, CDRT15P10, HSD17B10, RAP1GAP, GJB3, RASGEF1C, NSUN5, MT1E, DLX1, SLC48A1, RIMS3, WWC1, FAM81A, PLEKHG4B, MST1R, E2F1, KREMEN2, CLPSL2, INSM2, COL26A1, NMU,
EVPL, WFDC2, LRTM2, RTN4R, CDT1, ENTPD2, COCH, NCOR1P1, DMKN, GSS, FAM241B, TRIP13, CRYBG2, WDR62, UBE2C, HES6, CCNE1, SEPTIN14P12, LY6K, TINAG, GAD1, PROC, GPRIN1, CITED4, PADI1,
LA16C-60H5.7, CTSV, HMGB2P1, CYP4F29P, BEGAIN, DBNDD2, RARRES2P6, KISS1R, E2F2, CATSPERQ, PKP3, NMD3P1, HOXD11, CDCA5, IRX2-DT, C19orf33, PIMREG, CATSPERZ, RPS6KA1, GPR3, MATN4, HKDC1, CLPTM1L, GRIN2C, TOMM40,
BCL2L12, EEF1A2, OR2B6, BRD9, PRKCZ, PLP2, MAP7, AC007325.4, ZBED2, TNNT1, DNAI1, DUSP9, FAHD2B, XK, FAM169A, ADRM1, HORMAD1, STRA13, SYP, CHMP1A, ARHGEF5, KHDC1L, HNF1B, CLDN9, CTAGE8,
SACK1H, KRT16, CYC1, KRT18, CDK5R2, GPRC5D, SPDEF, DRC10, NCAPH2, PQBP1, RP11-22B23.1, NUDT1, CNFN, SUV39H1, RBFA, S100A6, TMEM52, PFN1, ACTR5, F8A1, TMEM40, CTNNBL1, TMEM191B, KRT32, CELSR2,
TK1, RP1-34B20.4, RP11-501C14.7, CCT5, RPL8, PDRG1, HUS1B, AUNIP, IGFL1P1, RP11-173M1.5, PRR5-ARHGAP8, NUP210, MT2A, GPR156, PLS1, AC013467.1, TRIM7, PADI2, CDK5RAP1, GREP1, RRP9, MTG2, TIMM17B, DLL3, SPMAP2,
SNRPB, ADORA1, TMEM89, DDR1, TGFA, ITPKA, ZNF593, AHCY, RHOV, TIGD3, CELSR3, KAAG1, HESX1, AC016292.3, TUBB8P7, TUBA1C, POU5F1, RP11-392E22.9, ALOX12B, DISP3, FAM43B, NRG2, GALR2, UTP4, TRIML1,
ELFN1, IGSF3, CDCA8, NFS1, PDF, OVOL2, NOP2, SYT8, PCNA, AKR7A3, PPFIA3, CDC20, DDX19B, RP4-800M22.1, CTD-2331H12.5, ACAA2, ATAD3A, BOP1, COPS3, HSPBP1, ORC1, RP13-726E6.2, SYNGR3, DNAAF3, KLHDC4,
ATAD3B, ACOT1, PLEK2, SDC4, HMCES, FBXO41, PSMC3IP, DKC1, NOC2L, FAM25A, SPATA33, CDCA3, FAM209A, CTAGE4, SLC29A2, AIFM1, FAM156B, UBE2FP1, H2AX, ACD, ZNF602P, CIB2, PSG9, TUBB8B, C8orf33
